# distal sensory impairment

Organism: Homo sapiens
Source: Harmonizome dataset HPO Gene-Disease Associations
Set type: phenotype
Association: gene-phenotype associations by mapping disease genes to disease phenotypes
Measurement: association by data aggregation

An abnormal reduction in sensation in the distal portions of the extremities. (Human Phenotype Ontology, HP_0002936)

Genes (62):
REEP1, SOX10, CCT5, SERPINI1, SPTLC1, MED25, SBF2, PRPS1, SETX, DYNC1H1, CYP7B1, PMP22, FIG4, GARS1, MATR3, NEFL, TYMP, PLEKHG5, HSPB1, NDRG1, BAG3, DNM2, INF2, TFG, LITAF,
LMNA, KARS1, GJB1, GAN, ABHD12, ATP7A, GJC2, POLG, CAV1, C19orf12, GNB4, NAGA, YARS1, PRX, KIF5A, SH3TC2, DDHD1, KIF1B, AARS1, TRPV4, SACS, GDAP1, GBE1, LRSAM1, SBF1,
DCAF8, MFN2, HSPB8, SPTLC2, ATP13A2, EGR2, APTX, ATL1, MTMR2, MTRFR, MPZ, FGD4

Link: http://compbio.charite.de/hpoweb/showterm?id=HP:0002936
